Cranioectodermal dysplasia
Homo sapiens, Orphanet rare diseases and associated genes

Cranioectodermal dysplasia (CED) is a rare developmental disorder characterized by congenital skeletal and ectodermal defects associated with dysmorphic features, nephronophthisis, hepatic fibrosis and ocular anomalies (mainly retinitis pigmentosa).

Identifier: ORPHA:1515
Parent terms: is a Syndromic craniosynostosis; is a Short rib-polydactyly syndrome; is a Ectodermal dysplasia syndrome; is a Genetic cystic renal disease; is a Rare disorder with progressive generalized retinal disorder as a major feature; is a Renal ciliopathy; is a Rare disorder potentially indicated for kidney transplant

Associated genes (5):
- IFT122 (intraflagellar transport 122): disease-causing germline mutation(s), PMID:22791528 PMID:24027799 PMID:21438135
- IFT43 (intraflagellar transport 43): disease-causing germline mutation(s), PMID:22791528 PMID:24027799
- IFT52 (intraflagellar transport 52): disease-causing germline mutation(s), PMID:26880018 PMID:27466190
- WDR19 (WD repeat domain 19): disease-causing germline mutation(s), PMID:22791528 PMID:24027799
- WDR35 (WD repeat domain 35): disease-causing germline mutation(s), PMID:22791528 PMID:24027799 PMID:21438135
